heat sensitivity: increased ((1->6)-beta-D-glucan)
Saccharomyces cerevisiae S288C, Saccharomyces Genome Database phenotype annotations

Parent terms: is a heat sensitivity: increased

Genes whose perturbation gives this phenotype (1):
- KEG1 (Keg1p): conditional, classical genetics, elevated temperature (37°C), temperature sensitivity is partially reversed by overexpression of ROT1 PMID:17893149
